Organism: Saccharomyces cerevisiae S288C
Source: Gene Ontology annotations
Aspect: biological process
Evidence codes: IBA biological aspect of ancestor; IGI genetic interaction; IMP mutant phenotype

Genes annotated directly (13):
- AIM14 (putative metalloreductase): involved in, IMP PMID:22586098
- BNI1 (formin BNI1): involved in, IGI with BNR1 (part of cellular hyperosmotic response) PMID:17237521; IGI with SSK2 (part of cellular hyperosmotic response) PMID:17237521; IMP (part of cellular hyperosmotic response) PMID:17237521
- BNR1 (formin BNR1): involved in, IGI with BNI1 (part of cellular hyperosmotic response) PMID:17237521
- BUD6 (formin-mediated actin nucleation enhancer): involved in, IGI with SSK2 (part of cellular hyperosmotic response) PMID:17237521; IMP (part of cellular hyperosmotic response) PMID:17237521
- MDM20 (Mdm20p): involved in, IGI with NAT3 PMID:12808144; IMP PMID:12808144
- NAT3 (peptide alpha-N-acetyltransferase complex B subunit NAT3): involved in, IGI with MDM20 PMID:12808144; IMP PMID:12808144; IBA
- PEA2 (Pea2p): involved in, IMP (part of cellular hyperosmotic response) PMID:17237521; IMP (part of cellular response to acidic pH) PMID:19633059
- RSP5 (NEDD4 family E3 ubiquitin-protein ligase): involved in, IGI with END3 PMID:15855235
- SAC7 (GTPase-activating protein SAC7): involved in, IGI with ACT1 PMID:2183030; IGI with TOR2 PMID:9038344
- SIT4 (type 2A-related serine/threonine-protein phosphatase SIT4): involved in, IMP PMID:12080055
- SPA2 (Spa2p): involved in, IGI with SSK2 (part of cellular hyperosmotic response) PMID:12857882; IMP (part of cellular hyperosmotic response) PMID:12857882; IMP (part of cellular response to acidic pH) PMID:19633059
- SSK1 (mitogen-activated protein kinase kinase kinase SSK1): involved in, IMP (part of cellular response to acidic pH) PMID:19633059
- SSK2 (mitogen-activated protein kinase kinase kinase SSK2): involved in, IMP (part of cellular hyperosmotic response) PMID:12181352; IGI with SPA2 (part of cellular hyperosmotic response) PMID:12857882; IMP (part of cellular hyperosmotic response) PMID:12857882

Genes annotated directly: involved in, IBA (6):
- LST8 (TOR complex subunit LST8)
- RHO1 (Rho family GTPase RHO1)
- RHO2 (Rho family GTPase RHO2)
- RHO3 (Rho family GTPase RHO3)
- RHO4 (Rho family GTPase RHO4)
- RHO5 (Rho family GTPase RHO5)

Further genes annotated to more specific terms (44):
LAS17 AIM3 AIM7 CDC14 PAN1 KEL2 PRK1 TWF1 ROM2 AIP1 MYO5 SHO1 REF2 SRV2 HOF1 DMA2 CAP1 CAP2 ARC15 TDA2 KEL1 MYO3 BUD14 GIC2 TUS1
CDC28 EFB1 VRP1 CMD1 SLA1 ARC40 AIP5 PFY1 CRN1 PIN3 BZZ1 GLC7 SLA2 ABP1 BIL2 DMA1 BBC1 LSB1 AIM21

GO term: regulation of actin cytoskeleton organization
Any process that modulates the frequency, rate or extent of the formation, arrangement of constituent parts, or disassembly of cytoskeletal structures comprising actin filaments and their associated proteins.
Identifier: GO:0032956
Synonyms: regulation of actin cytoskeleton organisation
Parent terms: is a regulation of actin filament-based process; is a regulation of cytoskeleton organization
Regulates: regulates actin cytoskeleton organization
Child terms with annotated genes: regulation of actin filament length (19); regulation of actomyosin structure organization (7); regulation of actin filament organization (43); negative regulation of actin cortical patch assembly (1)
